Organism: Mus musculus
Source: Gene Ontology annotations
Aspect: biological process
Evidence codes: IEA electronic annotation; IGI genetic interaction; IMP mutant phenotype

Genes annotated directly (3):
- Htr2c (5-hydroxytryptamine (serotonin) receptor 2C): involved in, IMP PMID:17596444; IMP PMID:21048120
- Nos3 (nitric oxide synthase 3, endothelial cell): involved in, IGI with Rock1 PMID:29353861; IGI with Rock2 PMID:29353861
- Rock2 (Rho-associated coiled-coil containing protein kinase 2): involved in, IMP (occurs in aortic endothelial cell; part of regulation of cellular response to hypoxia) PMID:29353861

Genes annotated directly: involved in, IEA (5):
Nlgn1, Ifng, Grin2d, Nlgn3, Nlgn2

Further genes annotated to more specific terms (174):
Nmu Nrxn1 Smr2l Gria2 Rims1 Il10ra Atpsckmt Pard3 Eif2ak3 Avp Unc13b Trf Abat Grp Pten Syne1 Mir23a Grik1 Dlg4 Eif4a3l2 Dicer1 Adrb2 Cst7 Chrna5 Grip2
Fgfbp3 Tnr Mtnr1b Fgf12 Smr3a Tbc1d24 Nmur2 Nalf1 Tac4 Rnf220 Rapgef4 Baiap2 Cbln1 S1pr2 Adora1 Nlgn4l Gria1 Chrna2 Ghsr Ngfr Grip1 Zmynd8 Eif4a3l1 Grm3 Nrdc
Ghrl Tymp Stx1b Sox10 Erbb4 Grin2b Tmem100 Lpin1 Grm5 Tmem25 Ctsc Sh3gl1 Chrna7 Igsf9b Ntsr1 Fabp5 Cux2 Pirt Plk2 Fig4 Il10 Grik2 Smr2 Cntnap2 Mag
Nsf Trpa1 Rims2 Chrnb4 Ccl3 Shank3 Sgms1os1 Prkn Ncmap Il6 Unc79 Tafa4 Igsf11 Shank1 Ccn3 Celf4 Tmem108 Slc8a2 Itga2 Slc8a3 Wnt7a Itgax Hgf S100b Afdn
Sv2c Gsk3b Hcrt Reln Pnoc Gba1 Dag1 Agt Unc80 Pclo Crh Prkcz Avpr1a Gpr35 Grin2a Tnfrsf1b Stx1a Tac1 Ntrk2 Igf1 Spx Cdk18 Smarca4 Sv2a Dbn1
Wasf3 Ssh1 Grk2 Ptk2b Qki Cacnb3 Pyy Myrf Zfhx2 Pawr Tnf Trpv1 Tppp Slc25a12 Rgs4 Mgll Lrrk2 Kcnc4 Zfp488 Grm1 Eif4a3 Tenm4 Acp3 Tmem98 Egr2
Nrg1 Mrgprx1 Nalcn Dvl1 App Rnf10 Neto1 Calca Mapk8ip2 Mtmr2 Glra1 Tnfrsf21 Grin2c Cartpt Dmpk Jam2 Elovl4 Drd4 Prkar1b Fmr1 C3 Npy2r Grin1 Gpr171

GO term: regulation of nervous system process
Any process that modulates the frequency, rate or extent of a neurophysiological process, an organ system process carried out by any of the organs or tissues of the nervous system.
Identifier: GO:0031644
Synonyms: regulation of neurological process; regulation of neurological system process; regulation of neurophysiological process
Parent terms: is a regulation of system process
Regulates: regulates nervous system process
Child terms with annotated genes: negative regulation of nervous system process (27); positive regulation of nervous system process (60); regulation of sensory perception (29); regulation of transmission of nerve impulse (32); modulation of excitatory postsynaptic potential (76); modulation of inhibitory postsynaptic potential (17)
